Organism: Homo sapiens
Source: Enrichr library Jensen TISSUES
Set type: genes or proteins expressed in a tissue or cell type
Resource: http://tissues.jensenlab.org/

Genes (10):
HPS5, OASL, SIGLEC1, TDRD10, C21orf91, SERP2, MYOZ3, SAMD3, MS4A8, OAS2

Set: PK-15_cell
